# intrinsic apoptotic signaling pathway in response to endoplasmic reticulum stress (GO:0070059)

Organism: Rattus norvegicus
Source: miEAA, GO Annotations indirect mature

microRNAs (9):
rno-miR-34a-5p rno-miR-29a-3p rno-miR-30b-5p rno-miR-181a-5p rno-miR-16-5p rno-miR-30c-5p rno-miR-30a-5p rno-miR-1-3p rno-miR-15b-5p
